# TTC19

Organism: Homo sapiens
Source: Enrichr library BioPlex 2017
Set type: proteins that physically interact with the named protein or belong to its complex
Resource: http://bioplex.hms.harvard.edu/

Genes (17):
GUK1, CMPK1, DYNC2LI1, BPHL, SLAIN2, RPL18, GCNT1, FDPS, FOXD4, SCAMP1, GPANK1, EXT2, RTBDN, ARHGAP36, NDUFAF8, PLEKHG7, RHPN1
